Organism: Homo sapiens
Source: Enrichr library CellMarker Augmented 2021
Set type: marker genes of a cell type
Resource: http://biocc.hrbmu.edu.cn/CellMarker/

Genes (100):
AADAT, ADAMTS9, ADGRA3, ADGRL2, ADGRL3, AGAP1, ALDH7A1, ANGPTL2, ANK2, C2orf72, CACNA2D1, CAP2, CCDC3, CNN3, CNTFR, CPE, CSRNP3, DAB2IP, DDAH1, DZIP1, EFNB2, EGFR, EMILIN3, ENAH, FAM13C,
FAM171A1, FARP1, FAT1, FBLN1, FGFR3, FLRT3, FRAS1, FREM1, FRZB, GAREM1, GPC3, GPC6, GSTA4, GUCY1A2, HSPA12A, ID4, IGDCC4, IGF2, KALRN, KHDRBS3, KIAA1217, LAMB1, LGR4, LGR5, LIFR,
LRIG3, LRP4, LRP6, MAGI1, NCKAP1, NEO1, NES, NR2F1, NYNRIN, OBSL1, PARD3B, PCDH18, PCDH19, PDZRN3, PHYHIPL, PKDCC, PPARGC1A, PRKG1, PROX1, PTPN21, PTPRD, PTPRG, RAPGEF5, RBFOX2, RNF128,
ROBO1, SALL1, SCARA3, SEMA6D, SH3D19, SLIT2, SMARCA1, SORBS1, SOX9, STXBP6, TEAD1, TJP1, TLN2, TM6SF2, TOX3, TRIL, TRIM2, TSPAN11, TSPAN6, TSPAN8, WNK2, YAP1, ZNF423, ZNF704, ZNRF3

Set: Corneal Limbal Stem cell:Limbal Epithelium
